Relations of Homo sapiens PAXBP1 in MSigDB transcription factor motif sets, through Pathway Commons

PAXBP1 has its expression controlled by FOXO4; NRF1.